Cell type: naive thymus-derived CD4-positive, alpha-beta T cell, lung
Species: Homo sapiens
Database: Human Reference Atlas ASCT+B tables
Located in: immune system of respiratory tract
Organ: lung

Gene markers (7):
- CCR7 (C-C motif chemokine receptor 7)
- CD3E (CD3 epsilon subunit of T-cell receptor complex)
- CD53 (CD53 molecule)
- CORO1A (coronin 1A)
- IL7R (interleukin 7 receptor)
- LEF1 (lymphoid enhancer binding factor 1)
- PTPRC (protein tyrosine phosphatase receptor type C)

Protein markers (5):
PTPRC, CD4, IL7R, CD3E, CCR7
